# Congenital pulmonary lymphangiectasia

Organism: Homo sapiens
Source: Enrichr library Rare Diseases AutoRIF ARCHS4 Predictions
Set type: genes associated with a disease
Resource: https://amp.pharm.mssm.edu/geneshot/

Genes (200):
ABCC1, ABL1, AC013461.1, ACTN1, ACTN4, ADAM9, ADGRA2, AFAP1, AFF4, AHNAK, AKT1, AMOTL1, ANKRD52, ANO6, ARHGAP29, ARSJ, ATL3, ATP13A3, ATP2A2, ATP2B4, BCL9L, BLTP2, BPNT2, BTBD1, CALR,
CALU, CANX, CAPN2, CAST, CAV1, CAVIN1, CCND1, CD109, CD59, CDC42BPB, CHPF2, CKAP4, CLIC4, CLMP, CLTC, CNOT1, CNOT12, COL12A1, COL4A2, COL5A1, COL6A3, CRIM1, CRTAP, CTNNA1, DDR2,
DLC1, DLST, DNASE1L1, ECE1, EFEMP2, EHD2, EIF3B, EIF4G1, EMP1, EPAS1, ESYT2, ETF1, EVC, EXT1, FAM120A, FBN1, FHOD1, FKBP9, FLII, FLNA, FLNB, FN1, FRMD6, FSTL1, FYCO1,
GALNT2, GANAB, GBF1, GCN1, GNG12, HDLBP, HECTD1, HEG1, HMGXB3, HNRNPUL1, HSPG2, HUWE1, ICMT, IGF2R, INPPL1, IPO7, ITGA5, ITGB1, JCAD, KDM5C, KIF13A, KIF1C, KIRREL1, LAMB1, LAMB2,
LAMC1, LASP1, LATS2, LMNA, LMO7, LOX, LOXL2, LRRC59, LTBP2, MAP4, MAPKAP1, MFN2, MICAL2, MMP14, MPRIP, MRC2, MYH9, MYO1B, MYO1C, MYOF, NDST1, NEK7, NFE2L1, NIBAN2, NOP9,
NOTCH2, NPLOC4, NRP1, NT5E, NTN4, NUP98, OGDH, OSMR, PALM2AKAP2, PARVA, PDCD1LG2, PDCD6IP, PEAR1, PICALM, PIP5K1A, PKM, PLXND1, PRPF8, PTPN14, PVR, PXDN, RAB11FIP5, RAD23B, RNF169, SEC16A,
SEC24D, SEC61A1, SERPINH1, SETD7, SH3PXD2A, SHC1, SLC12A4, SLC38A2, SLC4A2, SLK, SMAD3, SMTN, SNX33, SP1, SPTBN1, STRN, SUPT6H, SVIL, SYDE1, SZRD1, TAOK2, TASOR2, TBC1D2B, TEAD1, TGFBR2,
THBS1, TIMP2, TLN1, TM9SF3, TPM2, TPM4, TRAM1, TRAM2, TRAPPC10, TRIO, TRIP12, TRRAP, TUBB6, UBE3C, UBR4, UGGT1, UPF1, USP24, VCL, VCP, WDR1, YBX3, ZC3H7B, ZDHHC5, ZFP91
